Relations of Homo sapiens DSP in curated interaction databases, through Pathway Commons

DSP interacts with AAR2 (BioGRID) [PMID 28515276]; ACE2 (BioGRID) [PMID 36057605]; ACLY (BioGRID) [PMID 35831314]; ACOT7 (BioGRID) [PMID 35008187]; ADAR (IntAct) [PMID 22810585]; AGR2 (BioGRID) [PMID 30575818]; AHCY (IntAct) [PMID 28877994]; AHI1 (IntAct/BioGRID) [PMID 26638075]; AHNAK (BioGRID) [PMID 35831314]; AIMP2 (BioGRID) [PMID 35546148]; AK2 (BioGRID) [PMID 22939629]; AKR1B1 (IntAct) [PMID 17353931]; AKT1 (IntAct/BioGRID) [PMID 31980649]; ALDH1B1 (BioGRID) [PMID 35831314]; ANLN (BioGRID) [PMID 31586073]; ANXA2 (BioGRID) [PMID 24981860]; AP1B1 (BioGRID) [PMID 35831314]; AR (BioGRID) [PMID 32814769]; ARAF (IntAct/BioGRID) [PMID 29777862, 31980649]; ARG1 (BioGRID) [PMID 24981860]; ARHGAP27 (BioGRID) [PMID 26496610]; ATXN3 (BioGRID) [PMID 30455355]; AURKB (BioGRID) [PMID 31586073]; AXL (IntAct/BioGRID) [PMID 31980649]; BAP1 (BioGRID) [PMID 35446349].
DSP interacts with BCAS3 (BioGRID) [PMID 34240781]; BCAS4 (BioGRID) [PMID 34240781]; BECN1 (IntAct) [PMID 22081109]; BIRC3 (BioGRID) [PMID 30948266]; BLMH (BioGRID) [PMID 24981860]; BRAF (IntAct/BioGRID) [PMID 31980649]; BRCA1 (BioGRID) [PMID 26831064]; BRD4 (BioGRID) [PMID 31239290]; BTF3 (BioGRID) [PMID 33644029]; BTRC (BioGRID) [PMID 36199071, 37689310]; C18orf21 (BioGRID) [PMID 33961781]; C6orf141 (IntAct/BioGRID) [PMID 28514442, 33961781]; CALCOCO2 (BioGRID) [PMID 30309841]; CALML5 (BioGRID) [PMID 24981860]; CAND1 (IntAct/BioGRID) [PMID 21145461]; CAP1 (BioGRID) [PMID 35831314]; CASP10 (HPRD) [PMID 15500642]; CASP14 (BioGRID) [PMID 24981860]; CASP2 (HPRD) [PMID 15500642]; CASP4 (HPRD) [PMID 15500642]; CASP6 (HPRD) [PMID 15500642]; CASP7 (HPRD) [PMID 15500642]; CASP9 (HPRD) [PMID 15500642]; CCAT1 (BioGRID) [PMID 34431227]; CCDC51 (IntAct/BioGRID) [PMID 28514442, 33961781].
DSP interacts with CCDC8 (BioGRID) [PMID 24711643]; CCNF (BioGRID) [PMID 36114006]; CCT2 (BioGRID) [PMID 35831314]; CD177 (IntAct) [PMID 21193407]; CD274 (BioGRID) [PMID 32941674]; CD81 (IntAct) [PMID 26212323]; CDC42 (BioGRID) [PMID 31478661]; CDC5L (IntAct/BioGRID) [PMID 20467437]; CDC73 (BioGRID) [PMID 27462432]; CDH5 (BioGRID/HPRD) [PMID 9739078]; CDK1 (IntAct/BioGRID) [PMID 29128334]; CDK15 (IntAct/BioGRID) [PMID 28514442, 33961781]; CDK2 (BioGRID) [PMID 21319273]; CDKL2 (IntAct/BioGRID) [PMID 32707033]; CDKL3 (IntAct/BioGRID) [PMID 32707033]; CENPA (IntAct/DIP) [PMID 20080577]; CEP128 (IntAct/BioGRID) [PMID 26638075]; CEP152 (IntAct/BioGRID) [PMID 26638075]; CEP72 (IntAct/BioGRID) [PMID 26496610]; CFTR (IntAct/BioGRID) [PMID 26618866, 29924966, 36012204]; CHD3 (BioGRID) [PMID 28977666]; CHD4 (BioGRID) [PMID 28977666]; CHMP4B (BioGRID) [PMID 31586073]; CHMP4C (BioGRID) [PMID 31586073]; CIAO1 (BioGRID) [PMID 37689310].
DSP interacts with CIC (BioGRID) [PMID 29844126]; CIT (BioGRID) [PMID 31586073]; CKAP5 (BioGRID) [PMID 35831314]; CLK4 (IntAct/BioGRID) [PMID 32707033]; CLUH (BioGRID) [PMID 35012549]; CNTRL (IntAct/BioGRID) [PMID 26638075]; CNTROB (IntAct/BioGRID) [PMID 26638075]; COL17A1 (HPRD) [PMID 12482924]; COP1 (BioGRID) [PMID 37689310]; COPS5 (IntAct/BioGRID) [PMID 21145461]; COPS6 (BioGRID) [PMID 33857019]; COQ2 (IntAct/BioGRID) [PMID 29128334]; CSTA (BioGRID) [PMID 8999895, 24981860]; CTDSPL2 (BioGRID) [PMID 26674342]; CTTN (IntAct) [PMID 28877994]; CUL2 (IntAct/BioGRID) [PMID 21145461]; CUL3 (IntAct/BioGRID) [PMID 21145461, 35563538, 35831314]; CUL7 (BioGRID) [PMID 24711643]; CYLD (BioGRID) [PMID 27591049]; DCAF10 (BioGRID) [PMID 37689310]; DCAF11 (BioGRID) [PMID 37689310]; DCAF12 (BioGRID) [PMID 37689310]; DCAF13 (BioGRID) [PMID 37689310]; DCAF6 (BioGRID) [PMID 37689310]; DCAF7 (BioGRID) [PMID 37689310].
DSP interacts with DCAF8 (BioGRID) [PMID 37689310]; DDA1 (BioGRID) [PMID 37689310]; DDB2 (BioGRID) [PMID 37689310]; DDX17 (DIP) [PMID 20080577]; DDX24 (BioGRID) [PMID 35864588]; DDX39B (BioGRID) [PMID 32989256]; DDX3X (DIP/BioGRID) [PMID 20080577, 34445801]; DDX5 (DIP) [PMID 20080577]; DDX6 (BioGRID) [PMID 35831314]; DES (BioGRID/HPRD) [PMID 9261168]; DET1 (BioGRID) [PMID 37689310]; DISC1 (IntAct) [PMID 31413325]; DLD (IntAct/BioGRID) [PMID 29128334]; DLST (IntAct/BioGRID) [PMID 29128334]; DOCK5 (IntAct) [PMID 19156129]; DSC1 (BioGRID/HPRD) [PMID 9606214, 24981860]; DSC2 (IntAct) [PMID 21220045]; DSG1 (IntAct/BioGRID) [PMID 19136012, 24981860]; DUSP1 (IntAct/BioGRID) [PMID 31980649]; DUSP4 (IntAct/BioGRID) [PMID 31980649]; DYNLL1 (IntAct/BioGRID) [PMID 26496610]; ECT2 (BioGRID) [PMID 31586073]; EED (BioGRID) [PMID 24457600, 37689310]; EEF1A1 (BioGRID) [PMID 35831314]; EEF2 (BioGRID) [PMID 35831314].
DSP interacts with EFTUD2 (BioGRID) [PMID 28515276]; EIF4A1 (DIP) [PMID 20080577]; EIF4B (BioGRID) [PMID 35831314]; ENO3 (IntAct/BioGRID) [PMID 23414517]; EPRS1 (BioGRID) [PMID 35831314]; ERCC8 (BioGRID) [PMID 37689310]; ESR1 (BioGRID) [PMID 33731348]; ESR2 (IntAct) [PMID 25604459]; EVPL (BioGRID/HPRD) [PMID 8999895, 22939629]; EZH2 (BioGRID) [PMID 36517590]; FABP5 (BioGRID) [PMID 24981860]; FANCD2 (BioGRID) [PMID 31180492]; FASN (BioGRID) [PMID 35831314]; FBXW5 (BioGRID) [PMID 37689310]; FBXW8 (BioGRID) [PMID 37689310]; FDPS (BioGRID) [PMID 35831314]; FES (IntAct/BioGRID) [PMID 25852190, 32707033]; FKBP4 (BioGRID) [PMID 35831314]; FLG2 (BioGRID) [PMID 24981860]; FLNA (DIP) [PMID 20080577]; FLNB (BioGRID) [PMID 35831314]; FNDC3A (BioGRID) [PMID 32963011]; FOXA3 (IntAct/BioGRID) [PMID 25609649]; FOXE1 (IntAct/BioGRID) [PMID 25609649]; FOXO1 (BioGRID) [PMID 36964488].
DSP interacts with FYN (IntAct/BioGRID) [PMID 31980649]; G3BP1 (IntAct/BioGRID) [PMID 26777405, 34901782]; G6PD (BioGRID) [PMID 35831314]; GAB1 (IntAct/BioGRID) [PMID 31980649]; GABARAP (IntAct) [PMID 20562859]; GABARAPL1 (IntAct) [PMID 20562859]; GABARAPL2 (IntAct) [PMID 20562859]; GANAB (BioGRID) [PMID 35831314]; GAPDH (BioGRID) [PMID 35831314]; GART (BioGRID) [PMID 35831314]; GFAP (BioGRID) [PMID 34079125]; GH1 (IntAct) [PMID 17353931]; GMCL1 (BioGRID) [PMID 33961781]; GNB2 (BioGRID) [PMID 37689310]; GOT1 (BioGRID) [PMID 33961781]; GPATCH2L (BioGRID) [PMID 33961781]; GRWD1 (BioGRID) [PMID 37689310]; GSTM3 (BioGRID) [PMID 35831314]; GTF2I (BioGRID) [PMID 35831314]; H1-5 (IntAct/BioGRID) [PMID 30021884]; H2BC9 (IntAct/BioGRID) [PMID 30021884]; H3C1 (BioGRID) [PMID 26527279]; H3C10 (BioGRID) [PMID 26527279]; H3C11 (BioGRID) [PMID 26527279]; H3C12 (BioGRID) [PMID 26527279].
DSP interacts with H3C2 (BioGRID) [PMID 26527279]; H3C3 (BioGRID) [PMID 26527279]; H3C4 (BioGRID) [PMID 26527279]; H3C6 (BioGRID) [PMID 26527279]; H3C7 (BioGRID) [PMID 26527279]; H3C8 (BioGRID) [PMID 26527279]; H4C1 (BioGRID) [PMID 30804502]; H4C11 (BioGRID) [PMID 30804502]; H4C12 (BioGRID) [PMID 30804502]; H4C13 (BioGRID) [PMID 30804502]; H4C14 (BioGRID) [PMID 30804502]; H4C15 (BioGRID) [PMID 30804502]; H4C16 (BioGRID) [PMID 30804502]; H4C2 (BioGRID) [PMID 30804502]; H4C3 (BioGRID) [PMID 30804502]; H4C4 (BioGRID) [PMID 30804502]; H4C5 (BioGRID) [PMID 30804502]; H4C6 (BioGRID) [PMID 30804502]; H4C8 (BioGRID) [PMID 30804502]; H4C9 (BioGRID) [PMID 30804502]; HCFC1 (BioGRID) [PMID 35831314]; HDAC6 (BioGRID) [PMID 35676659]; HDLBP (BioGRID) [PMID 36244648]; HEATR3 (IntAct/BioGRID) [PMID 26496610]; HEXIM1 (BioGRID) [PMID 29845934].
DSP interacts with HJURP (DIP) [PMID 20080577]; HMGA1 (IntAct/BioGRID) [PMID 30021884]; HNMT (BioGRID) [PMID 22939629]; HNRNPA1 (BioGRID) [PMID 25324306]; HNRNPA2B1 (BioGRID) [PMID 35831314]; HNRNPC (BioGRID) [PMID 35831314]; HNRNPF (BioGRID) [PMID 35831314]; HNRNPL (BioGRID) [PMID 35831314]; HNRNPU (DIP) [PMID 20080577]; HPD (BioGRID) [PMID 31537781]; HRNR (BioGRID) [PMID 24981860]; HSF1 (BioGRID) [PMID 36339263]; HSP90AB1 (BioGRID) [PMID 35831314]; HSPA1A (BioGRID) [PMID 32687490, 35831314]; HSPA1B (BioGRID) [PMID 32687490, 35831314]; HSPA2 (BioGRID) [PMID 35831314]; HSPA5 (IntAct/BioGRID) [PMID 30021884, 36042349]; HSPA6 (BioGRID) [PMID 35831314]; HSPA7 (BioGRID) [PMID 32687490, 35831314]; HSPA8 (BioGRID) [PMID 32687490, 35831314]; HSPA9 (BioGRID) [PMID 35831314]; HYOU1 (BioGRID) [PMID 35831314]; IFIT3 (IntAct/BioGRID) [PMID 21642987]; IKBKE (IntAct) [PMID 14743216]; ILF3 (BioGRID) [PMID 35831314].
DSP interacts with IMPDH2 (BioGRID) [PMID 34079125]; INSIG2 (BioGRID) [PMID 19815544]; IQCB1 (IntAct/BioGRID) [PMID 21565611]; IVL (BioGRID) [PMID 8999895]; JAK1 (IntAct/BioGRID) [PMID 25852190]; JUP (BIND/IntAct/BioGRID/HPRD) [PMID 9348293, 9739078, 12426320, 17353931, 24981860, 25225338]; KDM1A (BioGRID) [PMID 34709266]; KIAA1549 (BioGRID) [PMID 31980649]; KIF14 (BioGRID) [PMID 31586073]; KIF20A (BioGRID) [PMID 31586073]; KIF23 (BioGRID) [PMID 31586073]; KIR3DS1 (BioGRID) [PMID 33961781]; KPLCE (BioGRID) [PMID 24981860]; KPRP (BioGRID) [PMID 24981860]; KRT1 (BioGRID/HPRD) [PMID 9261168, 26344197]; KRT16 (BioGRID) [PMID 26344197]; KRT17 (BioGRID) [PMID 29859926]; KRT18 (DIP/BioGRID) [PMID 9261168, 34079125, 35271311]; KRT19 (BioGRID) [PMID 34079125]; KRT5 (DIP/HPRD) [PMID 7525601]; KRT6A (DIP/HPRD) [PMID 7525601]; KRT8 (DIP/BioGRID) [PMID 9261168, 34079125]; L1TD1 (IntAct) [PMID 25702638]; LARP7 (BioGRID) [PMID 26725010, 29845934]; LARS1 (BioGRID) [PMID 35831314].
DSP interacts with LCK (IntAct/BioGRID) [PMID 31980649]; LGALS7 (BioGRID) [PMID 24981860]; LGALS7B (BioGRID) [PMID 24981860]; LMO7 (DIP) [PMID 20080577]; LRRC31 (BioGRID) [PMID 33005030]; LRRK2 (IntAct) [PMID 31046837]; LYN (IntAct/BioGRID) [PMID 31980649]; LZTS2 (BioGRID) [PMID 29395067]; MAP1LC3A (IntAct) [PMID 20562859]; MAP1LC3B (IntAct) [PMID 20562859]; MAP2K2 (IntAct/BioGRID) [PMID 31980649]; MAP3K8 (IntAct) [PMID 14743216]; MAP4 (BioGRID) [PMID 35831314]; MAPK6 (BioGRID) [PMID 26972000]; MAPRE1 (IntAct) [PMID 25225338]; MAPT (IntAct) [PMID 35063084]; MCM2 (BioGRID) [PMID 25963833]; MCM5 (BioGRID) [PMID 25963833]; METTL14 (IntAct/BioGRID) [PMID 29507755]; METTL3 (IntAct/BioGRID) [PMID 29507755]; MINDY4 (BioGRID) [PMID 29795372]; MOB3C (BioGRID) [PMID 37536630]; MSX2 (BioGRID) [PMID 35356984]; MTDH (BioGRID) [PMID 22199357]; MTMR9 (IntAct/BioGRID) [PMID 25659891, 27880917].
DSP interacts with MYC (IntAct/BioGRID) [PMID 17353931, 29467282, 35013218, 36424410]; MYCN (BioGRID) [PMID 35013218]; NAA40 (BioGRID) [PMID 33916271]; NAP1L4 (IntAct/BioGRID) [PMID 26496610]; NAPA (IntAct) [PMID 28877994]; NAPG (IntAct) [PMID 28877994]; NBR1 (BioGRID) [PMID 33545068]; NCK1 (IntAct/BioGRID) [PMID 31980649]; NCL (BioGRID) [PMID 35831314]; NDN (IntAct/BioGRID) [PMID 32529326]; NEDD8 (IntAct/BioGRID) [PMID 21145461]; NEFM (BioGRID) [PMID 34079125]; NEK8 (IntAct/BioGRID) [PMID 32707033]; NFKBIB (IntAct) [PMID 14743216]; NINL (IntAct/BioGRID) [PMID 26638075, 28718761]; NLE1 (BioGRID) [PMID 37689310]; NME1 (IntAct/BioGRID) [PMID 31980649]; NPC2 (BioGRID) [PMID 35831314]; NPM1 (DIP/BioGRID) [PMID 20080577, 35831314]; NR3C1 (BioGRID) [PMID 35124280]; NTRK1 (BioGRID) [PMID 25921289]; NUCKS1 (BioGRID) [PMID 35831314]; NUDCD2 (BioGRID) [PMID 32665550]; NUP43 (BioGRID) [PMID 37689310]; OBSL1 (BioGRID) [PMID 24711643].
DSP interacts with ODF2 (IntAct) [PMID 35709258]; OFD1 (IntAct/BioGRID) [PMID 26638075]; OVCA2 (BioGRID) [PMID 22939629]; PABPC1 (BioGRID) [PMID 35831314]; PABPC4 (BioGRID) [PMID 35831314]; PAFAH1B1 (BioGRID) [PMID 37689310]; PCM1 (IntAct/BioGRID) [PMID 26638075, 34079125]; PDHA1 (IntAct/BioGRID) [PMID 29128334]; PDIA3 (BioGRID) [PMID 35831314]; PEBP1 (IntAct/BioGRID) [PMID 31980649]; PECAM1 (IntAct/BioGRID/HPRD) [PMID 10801826]; PGR (IntAct) [PMID 33846359]; PHF21A (BioGRID) [PMID 34709266]; PHGDH (IntAct) [PMID 28877994]; PHLPP1 (BioGRID) [PMID 33397691]; PI4KAP1 (BioGRID) [PMID 33961781]; PIAS1 (BioGRID) [PMID 34537242]; PIH1D1 (BioGRID) [PMID 28515276]; PINK1 (BioGRID) [PMID 31300519]; PKDREJ (HPRD) [PMID 9780002]; PKP1 (IntAct/BioGRID/HPRD) [PMID 10852826, 24981860]; PKP2 (IntAct/BioGRID/HPRD) [PMID 11790773, 25225338]; PKP3 (BIND/BioGRID) [PMID 12707304]; PKP4 (BIND/IntAct/BioGRID/HPRD) [PMID 12047349, 12426320, 12615965]; PLEKHA4 (BioGRID) [PMID 31091453].
DSP interacts with PLEKHA7 (IntAct) [PMID 28877994]; PLOD1 (BioGRID) [PMID 35831314]; POC5 (IntAct) [PMID 30845169]; PPARG (BioGRID) [PMID 30699358]; PPP2R2A (BioGRID) [PMID 19156129]; PPP2R2B (IntAct/BioGRID) [PMID 19156129, 33961781]; PPP4C (IntAct) [PMID 17353931]; PRC1 (BioGRID) [PMID 31586073]; PRDM14 (BioGRID) [PMID 29178343]; PREP (BioGRID) [PMID 35831314]; PRKACA (HPRD) [PMID 7525582]; PRKCA (BioGRID) [PMID 22939629]; PRKCE (IntAct/BioGRID) [PMID 20936779]; PRKD1 (IntAct/BioGRID) [PMID 31980649]; PRKDC (DIP) [PMID 20080577]; PRKN (BioGRID) [PMID 32929329, 35509820]; PRMT1 (BioGRID) [PMID 34728620]; PRPF8 (BioGRID) [PMID 28515276]; PRPH (BioGRID) [PMID 34079125]; PSEN1 (BioGRID) [PMID 22939629]; PSMA4 (BioGRID) [PMID 35831314]; PSMD14 (BioGRID) [PMID 30745168]; PSTPIP1 (IntAct) [PMID 17353931]; PTDSS1 (BioGRID) [PMID 33961781]; PTEN (BioGRID) [PMID 26561776].
DSP interacts with RAB1B (BioGRID) [PMID 35831314]; RAB5B (BioGRID) [PMID 22939629]; RAD51 (IntAct/BioGRID) [PMID 24981860]; RAF1 (BioGRID) [PMID 36244648]; RALBP1 (IntAct/BioGRID) [PMID 31980649]; RAN (BioGRID) [PMID 35831314]; RARA (BioGRID) [PMID 35831314]; RARS1 (BioGRID) [PMID 35831314]; RBBP4 (DIP/BioGRID) [PMID 20080577, 37689310]; RBBP5 (BioGRID) [PMID 37689310]; RBBP7 (DIP) [PMID 20080577]; RBX1 (BioGRID) [PMID 35831314]; RC3H2 (BioGRID) [PMID 30209976]; RCOR1 (BioGRID) [PMID 34709266]; RELB (IntAct) [PMID 14743216]; RET (BioGRID) [PMID 26638075, 34079125]; RIN3 (IntAct/BioGRID) [PMID 32552912]; RND1 (BioGRID) [PMID 31871319]; RND3 (BioGRID) [PMID 31871319]; RNF113A (BioGRID) [PMID 35819319]; RNF123 (BioGRID) [PMID 29676528]; RNF4 (BioGRID) [PMID 29180619]; RNF8 (BioGRID) [PMID 35831895]; RNLS (IntAct) [PMID 30456273]; RPA1 (BioGRID) [PMID 24332808].
DSP interacts with RPA2 (BioGRID) [PMID 24332808]; RPA3 (BioGRID) [PMID 24332808]; RPN1 (IntAct) [PMID 28877994]; RPRD1B (IntAct) [PMID 28877994]; RPS13 (BIND) [PMID 12426320]; RPSA (IntAct) [PMID 28877994]; RRBP1 (IntAct/BioGRID) [PMID 28877994, 35831314]; RSPRY1 (IntAct) [PMID 28877994]; RUVBL1 (DIP) [PMID 20080577]; RUVBL2 (DIP) [PMID 20080577]; RYBP (IntAct) [PMID 34316702]; S100A14 (BioGRID) [PMID 24981860]; SAFB (IntAct) [PMID 28877994]; SDC4 (IntAct) [PMID 28877994]; SDHA (IntAct/BioGRID) [PMID 29128334]; SEC13 (IntAct) [PMID 28877994]; SEC16A (IntAct/BioGRID) [PMID 26496610]; SEC22A (IntAct/BioGRID) [PMID 26496610]; SEC23A (IntAct) [PMID 28877994]; SEC23B (IntAct) [PMID 28877994]; SEC24C (IntAct) [PMID 28877994]; SEH1L (IntAct) [PMID 28877994]; SEMA7A (IntAct) [PMID 28877994]; SEPHS1 (IntAct) [PMID 28877994]; SEPTIN2 (IntAct) [PMID 28877994].
DSP interacts with SEPTIN7 (IntAct) [PMID 28877994]; SERPINB12 (BioGRID) [PMID 24981860]; SERPINH1 (IntAct) [PMID 28877994]; SET (IntAct) [PMID 28877994]; SETD1A (IntAct) [PMID 28877994]; SF1 (IntAct) [PMID 28877994]; SFPQ (IntAct) [PMID 28877994]; SGF29 (IntAct) [PMID 28877994]; SGTA (IntAct) [PMID 28877994]; SH3GL1 (IntAct) [PMID 28877994]; SH3GL3 (IntAct/BioGRID) [PMID 31980649]; SH3KBP1 (IntAct) [PMID 28877994]; SHKBP1 (IntAct) [PMID 28877994]; SIPA1L3 (IntAct) [PMID 28877994]; SIRT6 (BioGRID) [PMID 24169447]; SIRT7 (BioGRID) [PMID 22586326]; SLBP (IntAct) [PMID 28877994]; SMN1 (IntAct) [PMID 28877994]; SMN2 (IntAct) [PMID 28877994]; SMTN (IntAct) [PMID 28877994]; SMU1 (BioGRID) [PMID 37689310]; SMURF1 (BioGRID) [PMID 34662580]; SNCA (IntAct/BioGRID) [PMID 31980649]; SNRNP70 (IntAct) [PMID 28877994]; SNW1 (IntAct/BioGRID) [PMID 20467437, 28877994].
DSP interacts with SNX9 (IntAct) [PMID 28877994]; SOAT1 (IntAct/BioGRID) [PMID 29128334]; SORBS1 (IntAct) [PMID 28877994]; SORBS2 (IntAct) [PMID 28877994]; SOX2 (BioGRID) [PMID 21280222]; SPINT1 (IntAct) [PMID 28877994]; SPTAN1 (IntAct) [PMID 28877994]; SPTBN1 (IntAct) [PMID 28877994]; SQSTM1 (IntAct) [PMID 28877994]; SRC (IntAct) [PMID 28877994]; SRRM2 (IntAct) [PMID 28877994]; SRRT (IntAct) [PMID 28877994]; SSR1 (IntAct) [PMID 28877994]; ST6GALNAC6 (BioGRID) [PMID 33961781]; STAG1 (BioGRID) [PMID 31010829]; STK24 (IntAct/BioGRID) [PMID 17353931]; STK32B (IntAct/BioGRID) [PMID 32707033]; STOML2 (IntAct) [PMID 28877994]; STON2 (IntAct) [PMID 28877994]; STX17 (BioGRID) [PMID 33961781]; TARDBP (BioGRID) [PMID 20020773]; TBC1D22B (BioGRID) [PMID 33961781]; TECR (BioGRID) [PMID 22939629]; TELO2 (IntAct/BioGRID) [PMID 26496610]; TEX14 (IntAct/BioGRID) [PMID 32707033].
DSP interacts with TFCP2 (BioGRID) [PMID 31501420]; TGM3 (BioGRID) [PMID 24981860]; TNFAIP8L1 (BioGRID) [PMID 35152003]; TNRC6B (BioGRID) [PMID 29395067]; TNRC6C (BioGRID) [PMID 29395067]; TOR1AIP2 (BioGRID) [PMID 37689310]; TP53 (BioGRID) [PMID 32807901]; TPR (BioGRID) [PMID 35831314]; TRIM33 (BioGRID) [PMID 36261009]; TRIM37 (BioGRID) [PMID 32908313]; TRIM67 (BioGRID) [PMID 36215168]; TRPC4AP (BioGRID) [PMID 37689310]; TTC3 (IntAct) [PMID 35914814]; TUBA1A (IntAct) [PMID 27291054]; TUBB3 (IntAct) [PMID 27291054]; TUBG1 (BioGRID) [PMID 23443559]; TUFM (BioGRID) [PMID 35831314]; TXNDC5 (BioGRID) [PMID 35831314]; UBAC1 (IntAct) [PMID 17353931]; UBE2O (BioGRID) [PMID 36273042]; UBR5 (BioGRID) [PMID 33777788]; UCHL1 (BioGRID) [PMID 32120844]; UCHL5 (BioGRID) [PMID 21800051]; USP14 (BioGRID) [PMID 30425250]; USP22 (BioGRID) [PMID 35449157].
DSP interacts with USP7 (BioGRID) [PMID 36243803]; VCP (BioGRID) [PMID 23383273, 23443559]; VIM (BioGRID/HPRD) [PMID 9261168, 34079125]; VIRMA (BioGRID) [PMID 29507755]; VTN (BioGRID) [PMID 22939629]; WAPL (BioGRID) [PMID 31010829]; WDR5 (BioGRID) [PMID 33022573]; WDR53 (BioGRID) [PMID 37689310]; WDR5B (BioGRID) [PMID 37689310]; WDR76 (BioGRID) [PMID 31353912]; WDR82 (BioGRID) [PMID 37689310]; WDTC1 (BioGRID) [PMID 37689310]; WEE2-AS1 (BioGRID) [PMID 36123327]; WRAP73 (IntAct) [PMID 26545777]; WSB1 (BioGRID) [PMID 37689310]; WSB2 (BioGRID) [PMID 37689310]; WTAP (IntAct/BioGRID) [PMID 29507755]; WWOX (BioGRID) [PMID 24550385]; XRCC5 (DIP) [PMID 20080577]; XRCC6 (DIP) [PMID 20080577]; YAP1 (BioGRID) [PMID 31501420]; YWHAG (IntAct/BioGRID) [PMID 36931259]; YWHAH (IntAct/BioGRID) [PMID 36931259]; YWHAZ (IntAct) [PMID 15161933]; ZBTB1 (BioGRID) [PMID 24657165].
DSP interacts with ZBTB18 (IntAct) [PMID 35800763]; ZC3H18 (BioGRID) [PMID 29298432]; ZC3HC1 (BioGRID) [PMID 33961781]; ZNF598 (BioGRID) [PMID 28685749]; ZNRD2 (IntAct) [PMID 17353931]; ZRANB1 (BioGRID) [PMID 35944360]; ZSCAN12 (BioGRID) [PMID 33961781]; ZUP1 (BioGRID) [PMID 29563501].